# GOBP_POSITIVE_REGULATION_OF_AMINE_TRANSPORT

Organism: Homo sapiens
Source: MSigDB 2026.2.Hs, GO biological process

positive regulation of amine transport

Members (32):
- ABAT (4-aminobutyrate aminotransferase)
- ACE2 (angiotensin converting enzyme 2)
- ADORA2A (adenosine A2a receptor)
- ARL6IP1 (ARL6 interacting reticulophagy regulator 1)
- AVP (arginine vasopressin)
- AVPR1A (arginine vasopressin receptor 1A)
- CARTPT (CART prepropeptide)
- CHRNB2 (cholinergic receptor nicotinic beta 2 subunit)
- CLTRN (collectrin, amino acid transport regulator)
- CXCL12 (C-X-C motif chemokine ligand 12)
- DTNBP1 (dystrobrevin binding protein 1)
- GABBR1 (gamma-aminobutyric acid type B receptor subunit 1)
- GDNF (glial cell derived neurotrophic factor)
- GRK2 (G protein-coupled receptor kinase 2)
- GRM5 (glutamate metabotropic receptor 5)
- ITGB1 (integrin subunit beta 1)
- KCNB1 (potassium voltage-gated channel subfamily B member 1)
- KMO (kynurenine 3-monooxygenase)
- NTSR1 (neurotensin receptor 1)
- OPRK1 (opioid receptor kappa 1)
- OXT (oxytocin/neurophysin I prepropeptide)
- RAB3GAP1 (RAB3 GTPase activating protein catalytic subunit 1)
- SLC12A2 (solute carrier family 12 member 2)
- SLC17A8 (solute carrier family 17 member 8)
- SLC18A3 (solute carrier family 18 member A3)
- SLC38A3 (solute carrier family 38 member 3)
- SLC7A5 (solute carrier family 7 member 5)
- STX1A (syntaxin 1A)
- STXBP1 (syntaxin binding protein 1)
- SYT1 (synaptotagmin 1)
- SYT4 (synaptotagmin 4)
- TACR2 (tachykinin receptor 2)

Exact source: GO:0051954
